Organism: Mus musculus
Source: Enrichr
Each entry lists genes associated with a phenotype.

## Abnormal Mouth Morphology (MP:0000452)
Genes: Ficd, Cfap161, Apmap, Fam107b, Ifnk

## Increased Gamma-Delta T Cell Number (MP:0008346)
Genes: Xpnpep1, Cxcr2, Cog6, Arhgef1, Gmds, Dph6, Cgrrf1, Camsap3

## Increased Ly6C High Monocyte Number (MP:0013022)
Genes: Cxcr2, Cog6, Herc1, Clpp, Trappc9, Bach2

## Abnormal Skin Pigmentation (MP:0002095)
Genes: Mta1, Lrig1, Wdr47, Fryl, Dnase1l2

## Decreased Circulating Thyroxine Level (MP:0005478)
Genes: Cand2, Ncf2, Cxcr2, Duoxa2, Gdap2

## Decreased Body Temperature (MP:0005534)
Genes: Myo6, Rrp1, Pde6b, Dll1, Ckap5

## Increased IgG2b Level (MP:0008501)
Genes: Clk1, Rere, Crtc1, Gper1, Plcg2, Bspry, Mysm1, Vmp1

## Abnormal Forelimb Morphology (MP:0000550)
Genes: Ctsa, Tpo, Golph3, Npr2, Trpc3

## Impaired Cued Conditioning Behavior (MP:0009456)
Genes: Slc25a18, Babam1, Zc3h12b, G2e3, Sowaha, Arid1b

## Decreased Alpha-Beta T Cell Number (MP:0012765)
Genes: Ncf2, Cog6, Gmds, Tmem126a, Traf2, Sik3

## Abnormal Trachea Morphology (MP:0002282)
Genes: Mmp15, Fbxw9, Naa10, Mogs, Ipo7

## Decreased Lung Elastance (MP:0011045)
Genes: Cabin1, Itgb6, Btbd7, Prkab1, Mmp20, Meis3, Dcaf8

## Increased Memory-Marker Gamma-Delta T Cell Number (MP:0013418)
Genes: Cxcr2, Cog6, Rwdd1, Dph6, Sik3, Prkab1

## Increased NK T Cell Number (MP:0008039)
Genes: Spred1, Bahd1, Gmds, Stk26, Bach2, Psmb11

## Abnormal Fibula Morphology (MP:0002187)
Genes: Cyp27b1, Lrrk1, Tent5a, Sik3, Fbn2

## Enlarged Prostate Gland (MP:0004958)
Genes: Dync1li1, Atl3, Ulk3, Thbs2, Pgbd1

## Increased Circulating Lactate Dehydrogenase Level (MP:0011971)
Genes: Rnf168, Cul9, Qsox1, Ube3c, Prss12

## Decreased Kidney Weight (MP:0003918)
Genes: Ptgis, Rnase11, Nhlh2, Fgf20, Kiss1r, Mllt3, Prkab1

## Necrosis (MPATH:4)
Genes: Ptgis, Celsr1, Slc10a1, Myo6, Erlin1

## Increased Circulating Thyroxine Level (MP:0005477)
Genes: Ahcyl1, Dhx33, Skida1, Mlec, Ddx42, Zmynd11, Camsap3

## Increased Lung Compliance (MP:0010895)
Genes: Itgb6, Ap4e1, Btbd7, Prkab1, Dcaf8

## Abnormal Salivary Gland Morphology (MP:0000613)
Genes: Cadps2, Drg1, Bmerb1, Phrf1, Tomm6, Bmp6

## Increased T-helper Cell Number (MP:0013763)
Genes: Card11, Pstpip1, Duoxa2, Clock, Psmb11

## Abnormal Mandible Morphology (MP:0000458)
Genes: Spred1, Lrrk1, Gkn1, Tent5a, Slc25a21, Fbn2

## Decreased CD4-negative NK T Cell Number (MP:0013510)
Genes: Abcg8, Nub1, Ube3c, Gimap6, Bach2

## Small Ovary (MP:0001127)
Genes: Rnf135, Cnot7, Foxr1, Rab39b, Notum

## Abnormal Skin Appearance (MP:0009931)
Genes: Nek9, Gjb3, Abca12, Svep1, Exoc6, Ubxn7

## Increased CD4-positive, Alpha-Beta Memory T Cell Number (MP:0010835)
Genes: Cxcr2, Cog6, Arhgef1, Hbs1l, Arpc1b, Dph6, Bach2

## Abnormal Scapula Morphology (MP:0000149)
Genes: Tram2, Cyp27b1, Hectd2, Tent5a, Sirt1

## Abnormal Hindlimb Morphology (MP:0000556)
Genes: Ctsa, Tpo, Npr2, Timp2, Mysm1, Dnase1l2

## Extracellular Matrix Deposition (MPATH:178)
Genes: Epha5, Dnmbp, Gnpda1, Adgrf5, Rab39b, Abce1

## Abnormal Liver Size (MP:0004848)
Genes: St14, Sufu, Wdfy3, Cox5b, Tgfbr3

## Small Lung (MP:0003641)
Genes: Ccdc124, Lhcgr, Dagla, Kdm1a, Hectd3, Btbd18

## Decreased Follicular B Cell Number (MP:0008174)
Genes: Aicda, Duoxa2, Pdgfc, Arhgap17, Bach2, Pepd

## Abnormal Epidermal Immune Compartment (MP:0013406)
Genes: Bivm, Nacc2, Cnot4, Sh3bgrl3, Ifnlr1

## Decreased Cardiac Stroke Volume (MP:0011952)
Genes: Kcng2, Nek1, Mgat1, Cdk5rap3, Dnase1l2

## Small Stomach (MP:0002691)
Genes: Lhcgr, Dagla, Gnptab, Hectd3, Fut1, Pepd

## Increased IgG1 Level (MP:0008499)
Genes: Rere, Aldh2, Xiap, Plcg2, Nfya, Bspry

## Abnormal Iris Transillumination (MP:0012122)
Genes: Slc24a5, Diaph3, Esyt1, Pus1, Svep1

## Decreased B-2 B Cell Number (MP:0008207)
Genes: Abcg8, Tmem127, Duoxa2, Pdgfc, Bach2


Collection: KOMP2 Mouse Phenotypes 2022
